Organism: Mus musculus
Source: Gene Ontology annotations
Aspect: molecular function
Evidence codes: IDA direct assay; IEA electronic annotation; IMP mutant phenotype; ISO sequence orthology

Genes annotated directly (1):
- Ptdss1 (phosphatidylserine synthase 1): enables, IDA PMID:10432300; IDA PMID:10938271; IMP PMID:18343815; IMP PMID:9516423; 2 more

GO term: L-serine-phosphatidylcholine phosphatidyltransferase activity
Catalysis of the reaction: a 1,2-diacyl-sn-glycero-3-phosphocholine + L-serine = 1,2-diacyl-sn-glycero-3-phospho-L-serine + choline.
Identifier: GO:0106258
Parent terms: is a phosphotransferase activity, for other substituted phosphate groups
